Panel: Fetal anomalies (part 6 of 9)
Species: Homo sapiens
Database: PanelApp Australia gene panels (green: diagnostic grade; amber: borderline; red: low evidence)
Description: The Fetal Anomalies panel is intended to be used in the prenatal setting where multidisciplinary review (e.g. clinical geneticist, maternal-fetal medicine specialist, genetic pathologist, clinical scientist, paediatric subspecialist) considers a monogenic disorder is likely based on the presenting clinical features. It can also be used to direct analysis as part of fetal molecular autopsy. Common example clinical indications include: • Multiple structural anomalies • Suspected skeletal dysplasias (IUGR of placental origin should be excluded) • Large echogenic kidneys (in the absence of ureter or bladder outlet obstruction) • Major CNS abnormalities (excluding neural tube defects) • Multiple contractures (excluding isolated bilateral talipes) • Nuchal translucency of greater than 6.5mm plus another anomaly (that can include a minor finding) • Isolated non-immune fetal hydrops (detected at or after the routine 18-20-week scan in the second or third trimesters), defined as fluid/oedema in at least two compartments (e.g. skin, pleural, pericardial or ascites). Chromosomal microarray is strongly recommended prior to genomic testing. More targeted panels such as Hydrops, Ventriculomegaly, Arhthrogryposis are also available. This panel is based on a targeted virtual gene panel for developmental disorders developed by the PAGE (Prenatal Assessment of Genomes and Exomes) group, Lord et al 2019, and subsequent refinement by Genomics England/NHS Genomic Medicine Service. It incorporates panels used in the Melbourne Genomics Perinatal Molecular Autopsy study.

Genes on the panel, continued:
- ACP5: green, (biallelic; Spondyloenchondrodysplasia with immune dysregulation, OMIM# 607944) PMID:26854080 PMID:26951490
- LFNG: green, (biallelic; Spondylocostal dysostosis 3, autosomal recessive, MIM# 609813) PMID:9690472 PMID:16385447
- ROBO4: amber, (monoallelic; Aortic valve disease 3- MIM#618496) PMID:30455415
- CYP11B1: green, (biallelic; Adrenal hyperplasia, congenital, due to 11-beta-hydroxylase deficiency, MIM# 202010) PMID:8768848
- NPHS1: green, (biallelic; Nephrotic syndrome, type 1 (MIM#256300)) PMID:10577936 PMID:17413422
- PLCB1: red, (biallelic; Epileptic encephalopathy, early infantile, 12 (MIM#613722)) PMID:24684524 PMID:20833646
- SLC2A2: red, (biallelic; Fanconi-Bickel syndrome, MIM# 227810)
- ANKRD17: green, (monoallelic; Chopra-Amiel-Gordon syndrome - MIM#619504; multiple congenital malformations) PMID:33909992
- CUL3: green, (monoallelic; Neurodevelopmental disorder with or without autism or seizures (MIM#619239); Pseudohypoaldosteronism, type IIE (MIM#614496)) PMID:37665043
- MBTPS2: green, (x-linked; IFAP syndrome with or without BRESHECK syndrome MIM#308205; Osteogenesis imperfecta, type XIX, MIM#301014) PMID:27380894 PMID:19361614
- GORAB: green, (biallelic; Geroderma osteodysplasticum MIM#231070) PMID:18348262 PMID:28807865
- OCLN (occludin): green, (biallelic; Pseudo-TORCH syndrome 1 (MIM#251290)) PMID:20727516 PMID:32240828
- BRF2 (BRF2 general transcription factor IIIB subunit): green, (biallelic; Syndromic disease, MONDO:0002254, BRF2-related) PMID:40229899
- KAT5: green, (monoallelic; Neurodevelopmental disorder wtih dysmorphic facies, sleep disturbance, and brain abnormalities- MIM#619103) PMID:32822602
- SERPINH1: green, (biallelic; Osteogenesis imperfecta type 10, MONDO:0013459; Osteogenesis imperfecta, type X, OMIM:613848) PMID:20188343
- FOXP3 (forkhead box P3): green, (x-linked; Immunodysregulation, polyendocrinopathy, and enteropathy, X-linked, 304790) PMID:28425981 PMID:33637067
- SRP54: red, (monoallelic; Neutropenia, severe congenital, 8, autosomal dominant, MIM#	618752)
- DBR1: amber, (biallelic; Ichthyosis (MONDO#0019269), DBR1-related) PMID:37656279
- SLC25A26: amber, (biallelic; Combined oxidative phosphorylation deficiency 28 (MIM#616794)) PMID:26522469
- TUBA8: red, (biallelic; Cortical dysplasia, complex, with other brain malformations 8, MIM# 613180) PMID:28388629 PMID:31481326
- FREM2: green, (biallelic; Cryptophthalmos, unilateral or bilateral, isolated MIM#123570; Fraser syndrome 2 MIM#617666) PMID:15838507 PMID:18203166
- GSPT2: green, (x-linked; Neurodevelopmental disorder, MONDO:0700092, GSPT2-related) PMID:28414775 PMID:41420488
- PAK3: green, (x-linked; Mental retardation, X-linked 30/47, MIM# 300558; Agenesis of the corpus callosum) PMID:24556213 PMID:9731525
- SMO: green, (both monoallelic and biallelic; Curry-Jones syndrome, somatic mosaic, MIM#601707; Pallister-Hall-like syndrome, MIM# 241800) PMID:27236920 PMID:24859340
- PTDSS1: green, (monoallelic; Lenz-Majewski hyperostotic dwarfism MIM#151050) PMID:24241535 PMID:29341480
- GCDH: green, (biallelic; Glutaric aciduria, type I MIM#231670) PMID:31536184
- UBE2T: green, (biallelic; Fanconi anaemia, complementation group T, MIM# 616435) PMID:26046368 PMID:26085575
- AP3B2: amber, (biallelic; Developmental and epileptic encephalopathy 48, MIM#	617276) PMID:27889060
- PATJ: red, (biallelic; Ciliopathy, MONDO:0005308, PATJ-related) PMID:40931526
- SLC19A3: red, (biallelic; Thiamine metabolism dysfunction syndrome 2 (biotin- or thiamine-responsive encephalopathy type 2) (MIM#607483)) PMID:23423671 PMID:24878502
- ARCN1: green, (monoallelic; Short stature, rhizomelic, with microcephaly, micrognathia, and developmental delay, 617164; Microcephalic dwarfism) PMID:27476655 PMID:33154040
- ESAM: green, (biallelic; Neurodevelopmental disorder with intracranial haemorrhage, seizures, and spasticity, MIM# 620371) PMID:36996813
- ABHD5: amber, (biallelic; Chanarin-Dorfman syndrome, MIM# 275630) PMID:30795549
- YIF1B: green, (biallelic; Kaya-Barakat-Masson syndrome, MIM# 619125) PMID:26077767
- PTCH1: green, (monoallelic; Holoprosencephaly 7, MIM# 610828; Exstrophy-epispadias complex MONDO:0017919, PTCH1-related) PMID:11941477 PMID:17001668
- ARID2: green, (monoallelic; Coffin-Siris syndrome 6, MIM# 617808) PMID:26238514 PMID:30838730
- RTEL1: green, (biallelic; Dyskeratosis congenita, autosomal recessive 5 MIM#615190; Hoyeraal-Hreidarsson syndrome) PMID:23329068 PMID:20301779
- SACS: red, (biallelic; Spastic ataxia, Charlevoix-Saguenay type, MIM# 270550) PMID:28843771 PMID:20876471
- GNA14: red, (monoallelic; Congenital vascular tumours)
- SAMD9: green, (monoallelic; MIRAGE syndrome, MIM#617053) PMID:28346228 PMID:27182967
- BRCA2: green, (biallelic; Fanconi anaemia, complementation group D1, MIM# 605724)
- NF1: green, (monoallelic; Neurofibromatosis, type 1, MIM# 162200; Neurofibromatosis-Noonan syndrome, MIM# 601321)
- ZIC3: green, (x-linked; Congenital heart defects, nonsyndromic, 1, X-linked, MIM#306955; Heterotaxy, visceral, 1, X-linked, MIM#306955) PMID:21465648 PMID:20452998
- MRPS34: amber, (biallelic; Combined oxidative phosphorylation deficiency 32, MIM# 617664) PMID:28777931
- ASTN1: green, (biallelic; Neurodevelopmental disorder (MONDO:0700092), ASTN1-related) PMID:27431290 PMID:26539891
- TANGO2: red, (biallelic; Metabolic encephalomyopathic crises, recurrent, with rhabdomyolysis, cardiac arrhythmias, and neurodegeneration (MIM#616878)) PMID:26805781 PMID:26805782
- KIF5B: green, (monoallelic; Kyphomelic dysplasia, Itai-Ikegawa type, MIM# 621644)
- KATNIP: green, (biallelic; Joubert syndrome 26 - MIM#616784) PMID:26714646 PMID:27245168
- CHRNA1: green, (biallelic; Multiple pterygium syndrome, lethal type, MIM# 253290; MONDO:0009668) PMID:18252226 PMID:30177536
- AGL: red, (biallelic; Glycogen storage disease IIIa, MIM# 232400)
- TMEM67: green, (biallelic; Joubert syndrome 6, MIM# 610688; Meckel syndrome 3, MIM# 607361) PMID:16415887 PMID:17377820
- IRS1: amber, (biallelic; Syndromic disease, MONDO: 0002254, IRS1-related)
- ASPA: green, (biallelic; Canavan disease, MIM# 271900)
- POMGNT2: green, (biallelic; Muscular dystrophy-dystroglycanopathy (congenital with brain and eye anomalies, type A, 8, MIM# 614830)
- PTBP1: green, (monoallelic; STAD syndrome, MIM# 621495) PMID:40965981
- MYH8: green, (monoallelic; Trismus-pseudocamptodactyly syndrome (MIM#158300)) PMID:20949528 PMID:17041932
- KMT2A: green, (monoallelic; Wiedemann-Steiner syndrome, MIM# 605130)
- ERCC3: green, (biallelic; Xeroderma pigmentosum, group B 61, MIM#0651; Trichothiodystrophy 2, photosensitive, MIM# 616390) PMID:2167179 PMID:10447254
- CBL: green, (monoallelic; Noonan syndrome-like disorder with or without juvenile myelomonocytic leukaemia, MIM# 613563) PMID:25358541 PMID:20619386
- NAA16: amber, (monoallelic; Congenital heart disease, MONDO:0005453, NAA16-related) PMID:41148812 PMID:23665959
- RARS2: green, (biallelic; Pontocerebellar hypoplasia, type 6, MIM# 611523) PMID:17847012 PMID:20635367
- EGR2: red, (both monoallelic and biallelic; Charcot-Marie-Tooth disease, type 1D, MIM# 607678; Dejerine-Sottas disease, MIM# 145900)
- ALG12: green, (biallelic; Congenital disorder of glycosylation, type Ig, MIM# 607143) PMID:31481313 PMID:33461977
- PHF8 (PHD finger protein 8): green, (x-linked; Intellectual developmental disorder, X-linked, syndromic, Siderius type, MIM# 300263) PMID:17661819 PMID:17594395
- ALDH4A1 (aldehyde dehydrogenase 4 family member A1): red, (biallelic; Hyperprolinaemia, type II, MIM# 239510)
- FANCG: green, (biallelic; Fanconi anaemia, complementation group G, MIM# 614082; MONDO:0013565) PMID:20301575 PMID:9806548
- CAD: red, (biallelic; Epileptic encephalopathy, early infantile, 50, MIM# MIM 616457) PMID:25678555 PMID:28007989
- DHX30: red, (monoallelic; Neurodevelopmental disorder with severe motor impairment and absent language, MIM#617804) PMID:29100085
- TBCE: green, (biallelic; Hypoparathyroidism-retardation-dysmorphism syndrome, OMIM #241410; Kenny-Caffey syndrome, type 1, OMIM #244460) PMID:12389028 PMID:27666369
- NDUFS4: red, (biallelic; Mitochondrial complex I deficiency, nuclear type 1, 252010; Leigh syndrome, MIM#252010) PMID:10944442 PMID:27079373
- TNNT1: green, (biallelic; Nemaline myopathy 5, Amish type, MIM# 605355) PMID:10952871 PMID:32994279
- COASY: green, (biallelic; Pontocerebellar hypoplasia; microcephaly) PMID:30089828 PMID:35499143
- DLG5: green, (biallelic; Yuksel-Vogel-Bauer syndrome, MIM#620703) PMID:32631816
- TLL1: green, (monoallelic; Atrial septal defect 6 - MIM#613087; congenital heart disease) PMID:18830233 PMID:30538173
- DNAJC12: red, (biallelic; Hyperphenylalaninemia, mild, non-BH4-deficient, MIM#617384)
- RRAGC: green, (monoallelic; Long-Olsen syndrome, MIM#	620609) PMID:37057673 PMID:27234373
- CYP21A2: green, (biallelic; Adrenal hyperplasia, congenital, due to 21-hydroxylase deficiency, MIM# 201910)
- FOXC2: green, (monoallelic; Lymphoedema-distichiasis syndrome, MIM# 153400) PMID:33461977 PMID:27663689
- BHLHA9: green, (biallelic; Syndactyly, mesoaxial synostotic, with phalangeal reduction, MIM# 609432) PMID:25466284 PMID:34272776
- MEF2C: green, (monoallelic; Mental retardation, stereotypic movements, epilepsy, and/or cerebral malformations, MIM# 613443; MONDO:0013266) PMID:19876902 PMID:19471318
- EIF2AK3 (eukaryotic translation initiation factor 2 alpha kinase 3): green, (biallelic; Wolcott-Rallison syndrome MIM#226980) PMID:10932183 PMID:7551159
- FAT4: green, (biallelic; Hennekam lymphangiectasia-lymphedema syndrome 2 MIM#616006; Van Maldergem syndrome 2 MIM#615546) PMID:29681106
- SBDS: green, (biallelic; Shwachman-Diamond syndrome, MIM#260400) PMID:19906387
- MAN2B1: red, (biallelic; Mannosidosis, alpha-, types I and II, MIM# 248500; MONDO:0009561)
- MYO18B: green, (biallelic; Klippel-Feil anomaly-myopathy-facial dysmorphism syndrome, MONDO:0014689; Klippel-Feil syndrome 4, autosomal recessive, with myopathy and facial dysmorphism, OM) PMID:25748484 PMID:27858739
- CLPP: amber, (biallelic; Perrault syndrome 3, MIM# 614129) PMID:23541340
- TUBB4A: green, (monoallelic; Leukodystrophy, hypomyelinating, 6, MIM# 602662) PMID:27809427
- DNA2 (DNA replication helicase/nuclease 2): green, (biallelic; Seckel syndrome 8, MIM#615807) PMID:31045292
- ISLR2: amber, (biallelic; Hydrocephalus; arthrogryposis) PMID:30483960
- CENPT: amber, (biallelic; Syndromic disease, MONDO: 0002254, CENPT-related) PMID:29228025
- GLI3: green, (monoallelic; Greig cephalopolysyndactyly syndrome, MIM# 175700; Polydactyly)
- BMPR1B: green, (biallelic; Acromesomelic dysplasia, Demirhan type, MIM# 609441) PMID:15805157 PMID:24129431
- THOC2: green, (x-linked; Mental retardation, X-linked 12/35 MIM#300957; Arthrogryposis (MONDO:0008779), THOC2-related) PMID:26166480 PMID:32116545
- PKHD1: green, (biallelic; Polycystic kidney disease 4, with or without hepatic disease, MIM# 263200)
- KDM2B: green, (monoallelic; neurodevNeurodevelopmental disorder with congenital cardiac defects and variable renal and ocular abnormalities, MIM# 621474) PMID:36322151
- MAF: green, (monoallelic; Ayme-Gripp syndrome (MIM#601088)) PMID:30160832 PMID:34643041
- EYA1: green, (monoallelic; Anterior segment anomalies with or without cataract MIM#602588; Branchiootic syndrome 1 MIM#602588) PMID:9359046 PMID:13269867
- LRP5: green, (both monoallelic and biallelic; Osteoporosis-pseudoglioma syndrome, MIM# 259770; Polycystic liver disease 4 with or without kidney cysts, MIM# 617875)
- CACNA1D: green, (monoallelic; Primary aldosteronism, seizures, and neurologic abnormalities, MIM# 615474) PMID:31921405 PMID:28472301
- PRKD1: green, (both monoallelic and biallelic; Congenital heart defects and ectodermal dysplasia, MIM#617364) PMID:32817298 PMID:33919081
- PTS: green, (biallelic; Hyperphenylalaninemia, BH4-deficient, A, MIM# 261640)
- LGI4: green, (biallelic; Arthrogryposis multiplex congenita, neurogenic, with myelin defect, MIM#617468) PMID:28318499 PMID:34288120
- CDC6: green, (biallelic; Meier-Gorlin syndrome 5 (MIM#613805)) PMID:21358632 PMID:42496035
- CEP76: green, (biallelic; complex neurodevelopmental disorder MONDO:0100038)
- COL18A1: green, (biallelic; Knobloch syndrome, type 1 MIM# 267750) PMID:25456301 PMID:19160445
- RPL15: green, (biallelic; Diamond-Blackfan anemia 12 - MIM#615550; multiple congenital malformations) PMID:20301769 PMID:29599205
- TERT: amber, (biallelic; Dyskeratosis congenita, autosomal recessive 4, OMIM #613989; Hoyeraal-Hreidarsson syndrome) PMID:18042801 PMID:17785587
- CAPN15: green, (biallelic; Oculogastrointestinal neurodevelopmental syndrome, MIM# 619318; microphthalmia HP:0000568) PMID:32885237
- MCOLN1: green, (biallelic; Mucolipidosis IV, MIM# 252650; MONDO:0009653) PMID:33963976
- PYGM: red, (biallelic; Glycogen storage disease V, MONDO:0009293; McArdle disease, OMIM:232600) PMID:1701414 PMID:8316268
- FZD2: green, (monoallelic; Autosomal dominant omodysplasia, MONDO:0008123; Omodysplasia 2, OMIM:164745) PMID:25759469 PMID:30455931
- MIB1: red, (monoallelic; Congenital heart disease) PMID:33057194
- SNORD118: green, (biallelic; Leukoencephalopathy, brain calcifications, and cysts, MIM# 614561) PMID:27571260
- NRAS: green, (monoallelic; Noonan syndrome 6, MIM# 613224) PMID:19966803 PMID:26467218
- PSAP: amber, (biallelic; Combined SAP deficiency, MIM# 611721)
- FBXL4 (F-box and leucine rich repeat protein 4): green, (biallelic; Mitochondrial DNA depletion syndrome 13 (encephalomyopathic type) MIM#615471) PMID:28940506
- ASXL3: amber, (monoallelic; Bainbridge-Ropers syndrome (OMIM # 615485)) PMID:28100473 PMID:27901041
- DNAAF19: green, (biallelic; Ciliary dyskinesia, primary, 17, MIM# 614679) PMID:22581229 PMID:32447765
- SMARCA2: green, (monoallelic; Nicolaides-Baraitser syndrome, MIM #601358; Blepharophimosis-intellectual disability syndrome) PMID:26468571 PMID:32694869
- SIX6: amber, (biallelic; Optic disc anomalies with retinal and/or macular dystrophy, OMIM:212550; Colobomatous optic disc-macular atrophy-chorioretinopathy syndrome, MONDO:0008927) PMID:23167593 PMID:24702266
- TUBA1A: green, (monoallelic; Lissencephaly 3, MIM# 611603) PMID:30517687 PMID:20466733
- ZC4H2: green, (x-linked; Wieacker-Wolff syndrome, OMIM#314580; Wieacker-Wolff syndrome, female-restricted, OMIM#301041) PMID:30712880 PMID:23623388
- LONP1: green, (biallelic; CODAS syndrome, OMIM:600373; CODAS syndrome, MONDO:0010879) PMID:31636596 PMID:34547244
- TRIP13: amber, (biallelic; Mosaic variegated aneuploidy syndrome 3, MIM# 617598) PMID:28553959
- CDK5: green, (biallelic; Lissencephaly 7 with cerebellar hypoplasia  (MIM#616342)) PMID:25560765 PMID:32273484
- DOHH: green, (biallelic; Neurodevelopmental disorder with microcephaly, cerebral atrophy, and visual impairment, MIM# 620066) PMID:35858628
- ANTXR2: green, (biallelic; Hyaline fibromatosis syndrome, MIM# 228600; MONDO:0009229) PMID:30176098 PMID:20301698
- AMT: green, (biallelic; Glycine encephalopathy, MIM# 605899) PMID:8188235 PMID:11592811
- ORC6: green, (biallelic; Meier-Gorlin syndrome 3, MIM# 613803)
- FRYL: amber, (monoallelic; Pan-Chung-Bellen syndrome, MIM# 621049) PMID:38479391
- PITX2: green, (monoallelic; Anterior segment dysgenesis 4, OMIM #137600; Axenfeld-Rieger syndrome, type 1, OMIM #180500) PMID:12015277
- LDB1 (LIM domain binding 1): green, (monoallelic; Congenital hydrocephalus MONDO:0016349; Neurodevelopmental disorder, MONDO:0700092, LDB1-related) PMID:39680505
- TP63: green, (monoallelic; TP63-related ectodermal dysplasia spectrum with limb and orofacial malformations, MONDO:1040001)
- NR6A1: green, (monoallelic; Oculovertebral syndrome, MIM# 621277) PMID:39606382
- BCL9L: amber, (biallelic; Heterotaxy; Congenital Heart Disease) PMID:23035047 PMID:8757136
- TRIP11: green, (biallelic; Achondrogenesis, type IA, MIM# 200600) PMID:29872333 PMID:20089971
- ACVR1: green, (monoallelic; Fibrodysplasia ossificans progressiva, MIM# 135100; Congenital heart disease) PMID:16642017 PMID:29089047
- AMMECR1: red, (x-linked; Midface hypoplasia, hearing impairment, elliptocytosis, and nephrocalcinosis, 300990) PMID:27811305 PMID:28089922
- HIVEP2: green, (monoallelic; Mental retardation, autosomal dominant 43, MIM# 616977) PMID:26153216 PMID:27003583
- FOXH1: amber, (monoallelic; Congenital heart disease; holoprosencephaly) PMID:19933292 PMID:18538293
- STAT3: green, (monoallelic; Hyper-IgE recurrent infection syndrome - MIM#147060; Autoimmune disease, multisystem, infantile-onset, 1 - MIM#615952) PMID:30617622 PMID:31771449
- DPM2: green, (biallelic; Congenital disorder of glycosylation, type Iu, 615042) PMID:23109149 PMID:33129689
- GRM1 (glutamate metabotropic receptor 1): red, (biallelic; Spinocerebellar ataxia, autosomal recessive 13 MIM#614831) PMID:22901947 PMID:26308914
- CDK9: amber, (biallelic; multiple congenital anomalies/dysmorphic syndrome-variable intellectual disability syndrome MONDO:0015160; CHARGE-like syndrome with retinal dystrophy) PMID:33640901 PMID:30237576
- AGA: red, (biallelic; Aspartylglucosaminuria, MIM#208400) PMID:1703489 PMID:1904874
- TUBGCP6: green, (biallelic; Microcephaly and chorioretinopathy, autosomal recessive, 1, MIM#251270) PMID:25344692 PMID:22279524
- GLUD1: red, (monoallelic; Hyperinsulinism-hyperammonemia syndrome, MIM#606762)
- DNM1L: green, (both monoallelic and biallelic; Encephalopathy, lethal, due to defective mitochondrial peroxisomal fission 1, MONDO:0013726)
- RNASEH2A: green, (biallelic; Aicardi-Goutieres syndrome 4 MIM#610333) PMID:15870678 PMID:25604658
- MPZ: green, (monoallelic; Hypomyelinating neuropathy, congenital, 2, MIM# 618184)
- TECPR2 (tectonin beta-propeller repeat containing 2): amber, (biallelic; Spastic paraplegia 49, autosomal recessive, 615031; Autonomic-sensory neuropathy) PMID:23176824 PMID:26542466
- BICD2: green, (monoallelic; Spinal muscular atrophy, lower extremity-predominant, 2A, autosomal dominant 615290; Spinal muscular atrophy, lower extremity-predominant, 2B, autosomal dominan) PMID:27751653 PMID:30054298
- COG6: green, (biallelic; Congenital disorder of glycosylation, type IIl, 614576; Shaheen syndrome, 615328)
- NAXE: red, (biallelic; Encephalopathy, progressive, early-onset, with brain edema and/or leukoencephalopathy	, MIM#617186)
- RPH3A: red, (biallelic; Congenital myasthenic syndrome) PMID:29441694
- NRXN2: red, (monoallelic; Autism) PMID:21424692 PMID:30709877
- POMGNT1 (protein O-linked mannose N-acetylglucosaminyltransferase 1 (beta 1,2-)): green, (biallelic; Muscular dystrophy-dystroglycanopathy (congenital with brain and eye anomalies), type A3, 253280)
- MASP1: green, (biallelic; 3MC syndrome 1, MIM# 257920; MONDO:0009770) PMID:26789649 PMID:21258343
- PIGL: green, (biallelic; CHIME syndrome, MIM# 280000, MONDO:0010221) PMID:22444671 PMID:31535386
- WDR11: amber, (biallelic; Intellectual disability; Microcephaly) PMID:34413497
- LBR: green, (biallelic; Greenberg skeletal dysplasia, MIM#215140) PMID:29068549
- PLCH1: amber, (biallelic; Holoprosencephaly 14, MIM# 619895) PMID:33820834
- STAG1: red, (monoallelic; Mental retardation, autosomal dominant 47, MIM# 617635) PMID:28119487
- PYROXD1 (pyridine nucleotide-disulphide oxidoreductase domain 1): red, (biallelic; Myopathy, myofibrillar, 8 (MIM#617258)) PMID:30345904 PMID:30515627
- LYST: red, (biallelic; Chediak-Higashi syndrome, MIM#214500)
- HADHB: green, (biallelic; Trifunctional protein deficiency, OMIM:609015; Mitochondrial trifunctional protein deficiency, MONDO:0012172)
- ASPH: amber, (biallelic; Traboulsi syndrome, OMIM:601552) PMID:24768550 PMID:30194805
- VPS4A: green, (monoallelic; CIMDAG syndrome MIM# 619273) PMID:33186545
- BCS1L: green, (biallelic; Bjornstad syndrome, MIM# 262000; Leigh syndrome, MIM# 256000) PMID:30712880 PMID:26563427
- RAB39B (RAB39B, member RAS oncogene family): red, (x-linked; Intellectual developmental disorder, X-linked 72 MIM#300271; Waisman syndrome MIM#311510) PMID:34761259 PMID:20159109
- PCGF2: green, (monoallelic; Turnpenny-Fry syndrome, MIM# 618371) PMID:30526864 PMID:30343942
- PIGV (phosphatidylinositol glycan anchor biosynthesis class V): green, (biallelic; Hyperphosphatasia with mental retardation syndrome 1, MIM# 239300, MONDO:0009398) PMID:20802478 PMID:22315194
- TLK2: green, (both monoallelic and biallelic (but biallelic mutations cause a more severe disease form); Intellectual developmental disorder, autosomal dominant 57 - MIM#618050) PMID:29861108 PMID:31558842
- ARSA: red, (biallelic; Metachromatic leukodystrophy, MIM# 250100)
- CRB2: green, (biallelic; Ventriculomegaly with cystic kidney disease, MIM# 219730) PMID:25557780 PMID:33687977
- FRAS1: green, (biallelic; Fraser syndrome 1, MIM#219000)
- FOXC1: green, (monoallelic; Axenfeld-Rieger syndrome, type 3, MIM# 602482) PMID:32720677 PMID:30255586
- FZD6: amber, (biallelic; Hydrops fetalis, MONDO:0015193, FZD6-related) PMID:33082562 PMID:26036949
- TPO: green, (biallelic; Thyroid dyshormonogenesis 2A - MIM#274500) PMID:34220711 PMID:30662777
- TBCD: green, (biallelic; Early-onset progressive diffuse brain atrophy-microcephaly-muscle weakness-optic atrophy syndrome, MONDO:0044646; Encephalopathy, progressive, early-onset, with) PMID:27666370 PMID:27666374
- PTHLH: amber, (monoallelic; Brachydactyly, type E2, MIM# 613382)
- WDHD1: green, (biallelic; microcephalic osteodysplastic primordial dwarfism, MONDO:0000060) PMID:41962535
- ALOX12B: red, (biallelic; Ichthyosis, congenital, autosomal recessive 2, MIM#242100) PMID:16116617 PMID:11773004
- AFG2A: green, (biallelic; Epilepsy, hearing loss, and mental retardation syndrome MIM#616577) PMID:30009132 PMID:29343804
- WBP4: green, (biallelic; Neurodevelopmental disorder, MONDO:0700092, WBP4-related)
- SLC18A3: amber, (biallelic; Myasthenic syndrome, congenital, 21, presynaptic, OMIM:617239; Congenital myasthenic syndrome 21, MONDO:0014983) PMID:31059209 PMID:28188302
- RFX6: green, (biallelic; Mitchell-Riley syndrome, MIM#615710) PMID:20148032 PMID:26264437
- HOXA2: green, (both monoallelic and biallelic; Microtia with or without hearing impairment (AD) - MIM#612290) PMID:18394579 PMID:23775976
- TRIT1: green, (biallelic; Combined oxidative phosphorylation deficiency 35, MIM#617873) PMID:36049610 PMID:32088416
- DCX: green, (x-linked; Lissencephaly, X-linked, MIM# 300067; Subcortical laminal heterotopia, X-linked 300067) PMID:20301364 PMID:10915612
- TRPV4: green, (monoallelic; Brachyolmia type 3, MIM# 113500; Metatropic dysplasia, MIM# 156530)
- PET100 (PET100 cytochrome c oxidase chaperone): green, (biallelic; Mitochondrial complex IV deficiency, nuclear type 12, MIM# 619055) PMID:24462369 PMID:25293719
- SMAD4: green, (monoallelic; Myhre syndrome, OMIM#139210, MONDO:0007688)
- NEK8: green, (biallelic; Renal-hepatic-pancreatic dysplasia 2, MONDO:0014174; Renal-hepatic-pancreatic dysplasia 2, OMIM:615415) PMID:26697755 PMID:18199800
- DIAPH1: green, (biallelic; Progressive microcephaly-seizures-cortical blindness-developmental delay syndrome, MONDO:0014714)
- TMEM70: amber, (biallelic; Mitochondrial complex V (ATP synthase) deficiency, nuclear type 2 MIM#614052) PMID:21147908 PMID:23235116
- MORC2: red, (monoallelic; Developmental delay, impaired growth, dysmorphic facies, and axonal neuropathy - MIM#619090) PMID:32693025
- KIF3B (kinesin family member 3B): amber, (monoallelic; Retinitis pigmentosa 89, MIM#618955; polydactyly) PMID:32386558 PMID:38665936
- GREB1L: green, (monoallelic; Renal hypodysplasia/aplasia 3, MIM#617805; renal agenesis) PMID:29261186 PMID:32378186
- TBX6: green, (biallelic; Spondylocostal dysostosis 5 , MIM#122600) PMID:8954725 PMID:20503311
- DLL1: green, (monoallelic; Neurodevelopmental disorder with nonspecific brain abnormalities and with or without seizures - #618709) PMID:31353024
- TRIP4: green, (biallelic; Spinal muscular atrophy with congenital bone fractures 1, OMIM:616866; Spinal muscular atrophy with congenital bone fractures 1, MONDO:0014806) PMID:26924529 PMID:27008887
- TOPORS (TOP1 binding arginine/serine rich protein, E3 ubiquitin ligase): amber, (biallelic; MONDO:0005308; ciliopathy) PMID:34132027
- MYOD1: green, (biallelic; Myopathy, congenital, with diaphragmatic defects, respiratory insufficiency, and dysmorphic facies, OMIM:618975) PMID:30403323 PMID:26733463
- IFT74: green, (biallelic; Bardet-Biedl syndrome 22 - MIM#617119; Joubert syndrome 40 - MIM#619582) PMID:33531668 PMID:27486776
- CHSY1: green, (biallelic; Temtamy preaxial brachydactyly syndrome, MIM# 605282; CHSY1-CDG (Disorders of protein O-glycosylation, O-mannosylglycan synthesis deficiencies)) PMID:21129728 PMID:21129727
- NEK1: green, (biallelic; Short-rib thoracic dysplasia 6 with or without polydactyly, MIM# 263520; Orofaciodigital syndrome II , MIM# 252100) PMID:21211617 PMID:22499340
- SCO2: green, (biallelic; Mitochondrial complex IV deficiency, nuclear type 2, MIM# 604377) PMID:15210538 PMID:18924171
- SECISBP2: red, (biallelic; Thyroid hormone metabolism, abnormal, MIM# 609698) PMID:16228000 PMID:19602558
- GNAO1: green, (monoallelic; Epileptic encephalopathy, early infantile, 17, MIM#615473; Neurodevelopmental disorder with involuntary movements, MIM# 617493) PMID:28747448 PMID:30682224
- ZMYND10: green, (biallelic; Ciliary dyskinesia, primary, 22, MIM#615444) PMID:23891471 PMID:23891469
- IFT140: green, (biallelic; Short-rib thoracic dysplasia 9 with or without polydactyly, MIM# 266920) PMID:22503633 PMID:23418020
- STAR (steroidogenic acute regulatory protein): green, (biallelic; Lipoid adrenal hyperplasia (MIM#201710)) PMID:8948562 PMID:7892608
- GRK2: green, (biallelic; Jeune asphyxiating thoracic dystrophy (ATD), MONDO:0018770) PMID:33200460 PMID:38647386
- ORC4: green, (biallelic; Meier-Gorlin syndrome 2, MIM# 613800; MONDO:0013428)
- ZFP57: green, (monoallelic; Diabetes mellitus, transient neonatal 1, OMIM #601410)
- GLIS2: green, (biallelic; Nephronophthisis 7, OMIM#611498; MONDO:0012680) PMID:17618285 PMID:23559409
- HOXA13: green, (monoallelic; Hand-foot-uterus syndrome, MIM# 140000)
- STX1B: red, (monoallelic; Generalized epilepsy with febrile seizures plus, type 9, MIM#	616172)
- TPM2: green, (both monoallelic and biallelic; Arthrogryposis multiplex congenita, distal, type 1, 108120; Arthrogryposis, distal, type 2B, 601680) PMID:12592607 PMID:17339586
- PGM3: amber, (biallelic; PGM3-CDG, MONDO:0014353; Immunodeficiency 23, OMIM:615816) PMID:28543917 PMID:24931394
- C1QBP: green, (biallelic; Combined oxidative phosphorylation deficiency 33, MIM# 617713; severe neonatal cardiomyopathy) PMID:28942965
- TGIF1: green, (monoallelic; Holoprosencephaly 4, MIM# 142946; MONDO:0007734) PMID:10835638 PMID:16323008
- ACE: green, (biallelic; Renal tubular dysgenesis, MIM# 267430) PMID:30058238 PMID:16116425
- TCF20: red, (monoallelic; TCF20 syndrome; Developmental delay with variable intellectual impairment and behavioral abnormalities 618430) PMID:30739909 PMID:30819258
- ITCH: red, (biallelic; Autoimmune disease, multisystem, with facial dysmorphism, MIM#613385) PMID:20170897
- CUX2: red, (monoallelic; Epileptic encephalopathy, early infantile, 67, MIM#618141) PMID:29630738 PMID:29795476
- GFAP: green, (monoallelic; Alexander disease MIM#203450) PMID:20301351
- RPS6KA3: green, (x-linked; Coffin-Lowry syndrome MIM#303600; Intellectual developmental disorder, X-linked 19 MIM#300844) PMID:20301520
- NPNT (nephronectin): green, (biallelic; Renal agenesis, MONDO:0018470, NPNT-related) PMID:35246978 PMID:34049960
- CTNNA2: green, (biallelic; Cortical dysplasia, complex, with other brain malformations 9, MIM#618174) PMID:30013181
- TP73: green, (biallelic; Ciliary dyskinesia, primary, 47, and lissencephaly - MIM# 619466) PMID:31130284 PMID:34077761
- TMBIM4: red, (monoallelic; Visceral heterotaxy MONDO:0018677, TMBIM4-related) PMID:40744297 PMID:21282601
- GRM7: green, (biallelic; Neurodevelopmental disorder with seizures, hypotonia, and brain abnormalities	MIM#618922) PMID:32286009 PMID:32248644
- SALL1 (spalt like transcription factor 1): green, (monoallelic; Townes-Brocks syndrome 1, MIM#107480; MONDO:0054581)
- COL1A2: green, (both monoallelic and biallelic; Combined osteogenesis imperfecta and Ehlers-Danlos syndrome 2, MIM# 619120; Ehlers-Danlos syndrome, arthrochalasia type, 2, MIM# 617821)
- ETV2: red, (biallelic; multiple fetal anomalies; congenital heart disease MONDO:000545, ETV2-related) PMID:33359164
- TGFB2: green, (monoallelic; Loeys-Dietz syndrome 4, MIM# 614816)
- MAPK8IP3: green, (monoallelic; Neurodevelopmental disorder with or without variable brain abnormalities - #618443; cerebral atrophy) PMID:30945334 PMID:30612693
- WNT4: amber, (both monoallelic and biallelic; Mullerian aplasia and hyperandrogenism (MIM#158330); SERKAL syndrome, OMIM #611812) PMID:22503279 PMID:21377155
- YWHAG: red, (monoallelic; Developmental and epileptic encephalopathy 56, (MIMI#617665)) PMID:33393734 PMID:33590706
- PRKACB: green, (monoallelic; Cardioacrofacial dysplasia 2, MONDO:0030877) PMID:33058759
- TSEN2: green, (biallelic; Pontocerebellar hypoplasia type 2B (MIM#612389)) PMID:23562994 PMID:20952379
- NPR2: green, (both monoallelic and biallelic (but biallelic mutations cause a more severe disease form); Acromesomelic dysplasia 1, Maroteaux type (MIM#602875); Epiphyseal chondrodysplasia, Miura type (MIM#615923)) PMID:15146390 PMID:31990356
- PEX11B: green, (biallelic; Peroxisome biogenesis disorder 14B, MIM# 614920) PMID:22581968 PMID:31724321
- DNAAF2: green, (biallelic; Ciliary dyskinesia, primary, 10, 612518) PMID:19052621 PMID:31107948
- PRKAG2: green, (monoallelic; Glycogen storage disease of heart, lethal congenital, OMIM:261740; Lethal congenital glycogen storage disease of heart, MONDO:0009867) PMID:15877279 PMID:17667862
- HSPD1: green, (biallelic; Leukodystrophy, hypomyelinating, 4, MIM# 612233) PMID:18571143 PMID:27405012
- ATP13A2: red, (biallelic; Kufor-Rakeb syndrome, MIM# 606693; Spastic paraplegia 78, autosomal recessive, MIM# 617225)
- SNX14: amber, (biallelic; Spinocerebellar ataxia, autosomal recessive 20 (MIM#616354)) PMID:25848753 PMID:25439728
- CWF19L1: green, (biallelic; Spinocerebellar ataxia, autosomal recessive 17 - MIM#616127) PMID:27016154
